negative regulation of insulin-like growth factor receptor signaling pathway
Gallus gallus, Gene Ontology annotations

Any process that stops, prevents, or reduces the frequency, rate or extent of insulin-like growth factor receptor signaling.

Identifier: GO:0043569
Synonyms: down regulation of insulin-like growth factor receptor signaling pathway; down-regulation of insulin-like growth factor receptor signaling pathway; downregulation of insulin-like growth factor receptor signaling pathway; negative regulation of IGF receptor signaling pathway; negative regulation of IGF receptor signalling pathway; negative regulation of insulin-like growth factor receptor signalling pathway
Parent terms: is a negative regulation of signal transduction; is a regulation of insulin-like growth factor receptor signaling pathway
Regulates: negatively regulates insulin-like growth factor receptor signaling pathway
Aspect: biological process
Evidence codes: IBA biological aspect of ancestor; IEA electronic annotation

Genes annotated directly (5):
- BMP2 (bone morphogenetic protein 2): involved in, IEA
- BMP5 (bone morphogenetic protein 5): involved in, IEA
- CILP (cartilage intermediate layer protein): involved in, IBA; IEA
- IGFBP5 (insulin like growth factor binding protein 5): involved in, IEA
- INPPL1B (inositol polyphosphate phosphatase like 1B): involved in, IBA
